# THAP6

Organism: Homo sapiens
Source: miEAA, miRTarBase mature

microRNAs (63):
hsa-miR-5691, hsa-miR-548n, hsa-miR-301b-3p, hsa-miR-6814-5p, hsa-miR-1178-3p, hsa-miR-5697, hsa-miR-6805-3p, hsa-miR-1247-3p, hsa-miR-106b-5p, hsa-miR-130a-3p, hsa-miR-5571-5p, hsa-miR-4295, hsa-miR-4318, hsa-miR-619-5p, hsa-miR-1290, hsa-miR-891a-5p, hsa-miR-367-5p, hsa-miR-6778-3p, hsa-miR-548t-5p, hsa-miR-484, hsa-miR-3688-5p, hsa-miR-548az-5p, hsa-miR-3155b, hsa-miR-622, hsa-miR-4430,
hsa-miR-2116-3p, hsa-miR-3609, hsa-miR-532-3p, hsa-miR-6506-5p, hsa-miR-4494, hsa-miR-3666, hsa-miR-4463, hsa-miR-4713-5p, hsa-miR-130b-3p, hsa-miR-431-5p, hsa-miR-4771, hsa-miR-454-3p, hsa-miR-122-5p, hsa-miR-3135b, hsa-miR-1976, hsa-miR-6727-3p, hsa-miR-1281, hsa-miR-562, hsa-miR-599, hsa-miR-4722-3p, hsa-miR-301a-3p, hsa-miR-891a-3p, hsa-miR-3934-3p, hsa-miR-943, hsa-miR-6747-3p,
hsa-miR-4264, hsa-miR-1267, hsa-miR-150-5p, hsa-miR-498-5p, hsa-miR-548ah-5p, hsa-miR-4279, hsa-miR-504-3p, hsa-miR-3155a, hsa-miR-3652, hsa-miR-3529-5p, hsa-miR-3194-3p, hsa-miR-3677-5p, hsa-miR-5089-5p
